Organism: Gallus gallus
Source: Gene Ontology annotations
Aspect: molecular function
Evidence codes: IEA electronic annotation

Genes annotated directly (2):
- KYAT3 (kynurenine aminotransferase 3): enables, IEA
- AADAT (aminoadipate aminotransferase): enables, IEA

GO term: L-kynurenine:glyoxylate transaminase activity
Catalysis of the reaction: L-kynurenine + glyoxylate = 4-(2-aminophenyl)-2,4-dioxobutanoate + glycine.
Identifier: GO:0047315
Synonyms: kynurenine-glyoxylate aminotransferase activity; kynurenine-glyoxylate transaminase activity
Parent terms: is a transaminase activity
